Relations of Homo sapiens GP2 in MSigDB transcription factor motif sets, through Pathway Commons

GP2 has its expression controlled by FOXA1; FOXO4; GATA1.